microRNA set: Phyh
Species: Mus musculus
Database: miEAA, miRTarBase mature

microRNAs (1):
- mmu-miR-136-5p
